foregut diverticulum mesenchyme
Mus musculus, Alliance of Genome Resources curated wild-type expression

Identifier: EMAPA:16249
Parent terms: is a gut mesenchyme; part of foregut diverticulum
Child terms with annotated genes: thyroid primordium mesenchyme (2)
Aspect: anatomical structure

Genes expressed here (4):
- Fgf8 (fibroblast growth factor 8): (TS12, RNA in situ) PMID:7768185
- Hs6st2 (heparan sulfate 6-O-sulfotransferase 2): (TS13, RNA in situ) PMID:15499561
- Isl1 (ISL1 transcription factor, LIM/homeodomain): (TS13, RNA in situ) PMID:19580802
- Six2 (sine oculis-related homeobox 2): (TS13, RNA in situ) PMID:7720577

Further genes annotated to more specific terms (2):
- Tbx1 (T-box 1)
- Fgf10 (fibroblast growth factor 10)
